Organism: Macaca mulatta
Source: Gene Ontology annotations
Aspect: biological process
Evidence codes: IEA electronic annotation

Genes annotated directly: involved in, IEA (6):
- RAF1 (Raf-1 proto-oncogene, serine/threonine kinase)
- GNAI1 (G protein subunit alpha i1)
- CXCL8 (C-X-C motif chemokine ligand 8)
- PIK3CA (phosphatidylinositol-4,5-bisphosphate 3-kinase catalytic subunit alpha)
- CXCR2 (C-X-C motif chemokine receptor 2)
- CXCR1 (C-X-C motif chemokine receptor 1)

GO term: interleukin-8-mediated signaling pathway
The series of molecular signals initiated by interleukin-8 binding to its receptor on the surface of a cell, and ending with the regulation of a downstream cellular process, e.g. transcription.
Identifier: GO:0038112
Synonyms: IL-8-mediated signaling pathway; interleukin-8-mediated signalling pathway
Parent terms: is a cytokine-mediated signaling pathway; part of cellular response to interleukin-8
